Set: SERTAD1
Species: Homo sapiens
Database: Harmonizome dataset Pathway Commons Protein-Protein Interactions
Description: SERTA domain containing 1.  (NCBI Entrez Gene Database, 29950)
Link: http://www.ncbi.nlm.nih.gov/gene/29950
Set type: interacting protein
Association: protein-protein associations from low-throughput or high-throughput protein-protein interaction data
Measurement: association by data aggregation

Genes (127):
CCNB3, CREBBP, TAF1, PDAP1, SRSF9, NOPCHAP1, KDM4D, AMMECR1L, RHOB, RPL29, SPEN, POLB, MAPKAPK5, MAX, CLIP4, RAD51AP1, CALU, VCY, RPL23A, RPL22, XIAP, OTUD6B, PPARG, GARIN6, TTLL7,
UBC, SPRR4, NOL7, TLR4, SPANXN4, SRSF5, IFRD2, ZNF239, VRK1, KLF3, PSMD4, SPACA9, EBAG9, DEXI, RPL30, SUPT7L, DENND6B, ASXL1, CYREN, C8orf33, CCNG1, EHHADH, RCHY1, ATXN7L3, UBE2S,
SART3, HIVEP1, MAPKAPK3, TRIM44, DUX3, CCDC28A, CDK4, PPP2R1A, MYC, CSNK2A2, ANAPC15, EPB41L4A, NOC2L, PIN4, KANSL2, ASB8, RABEPK, HMGB2, DDX55, TBC1D22B, HYCC2, DENND4A, FGF12, HMGN3, EP300,
NCBP3, ELOC, KAT2B, CDKN2A, KLHL42, CCND2, NOP16, INTS3, IPPK, POT1, TGM2, TERF1, SUPT16H, SMAD3, RBX1, COPB1, CHURC1, PRDM4, TMEM252, MAP2, PCLO, WDR5, ELOF1, GCC1, DYNC1I1,
PRR15, SLAIN2, CNOT8, STAT5B, GLIPR2, MVP, FOS, HSPB1, SETD7, RPS28, AURKA, HRAS, SPC24, TMA7, DNAJC8, SRP19, CTTN, EIF1AY, NR4A1, MSL3, DRAP1, TRIM28, RPL39L, NRF1, C1orf35,
PPP2R3B, UBD
